# positive regulation of myoblast differentiation

Organism: Homo sapiens
Source: Gene Ontology annotations
Aspect: biological process
Evidence codes: IBA biological aspect of ancestor; IDA direct assay; IEA electronic annotation; IMP mutant phenotype; ISS sequence or structural similarity; NAS non-traceable author statement

Any process that activates or increases the frequency, rate or extent of myoblast differentiation. A myoblast is a mononucleate cell type that, by fusion with other myoblasts, gives rise to the myotubes that eventually develop into skeletal muscle fibers.

Genes annotated directly (40):
- ACTB (actin beta): involved in, NAS PMID:11175787; NAS PMID:15985610
- ACTL6A (actin like 6A): involved in, NAS PMID:11175787; NAS PMID:15985610
- ACTL6B (actin like 6B): involved in, NAS PMID:11175787; NAS PMID:15985610
- AKIRIN1 (akirin 1): involved in, ISS; IBA; IEA
- ARID1A (AT-rich interaction domain 1A): involved in, NAS PMID:11175787
- ARID1B (AT-rich interaction domain 1B): involved in, NAS PMID:11175787
- ARID2 (AT-rich interaction domain 2): involved in, NAS PMID:15985610
- BOC (BOC cell adhesion associated, oncogene regulated): involved in, ISS
- BRD7 (bromodomain containing 7): involved in, NAS PMID:15985610
- BTG1 (BTG anti-proliferation factor 1): acts upstream of or within, IDA PMID:11420681 | involved in, NAS PMID:15033446
- CSRP3 (cysteine and glycine rich protein 3): acts upstream of or within, IDA PMID:24860983
- DPF3 (double PHD fingers 3): involved in, NAS PMID:11175787
- HIF1AN (hypoxia inducible factor 1 subunit alpha inhibitor): involved in, IMP PMID:18299578
- IGFBP3 (insulin like growth factor binding protein 3): involved in, IDA PMID:12599210
- KAT5 (lysine acetyltransferase 5): involved in, IDA PMID:26291311
- MAP3K5 (mitogen-activated protein kinase kinase kinase 5): involved in, IEA
- MAPK14 (mitogen-activated protein kinase 14): involved in, ISS
- MEF2C (myocyte enhancer factor 2C): involved in, IMP PMID:9770491
- MIR199A1 (microRNA 199a-1): involved in, IMP PMID:23764775
- MYF5 (myogenic factor 5): involved in, IBA
- MYF6 (myogenic factor 6): involved in, IBA
- MYOD1 (myogenic differentiation 1): involved in, IBA
- MYOG (myogenin): involved in, ISS; IBA; IEA
- PBRM1 (polybromo 1): involved in, NAS PMID:15985610
- PHF10 (PHD finger protein 10): involved in, NAS PMID:15985610
- RBM24 (RNA binding motif protein 24): involved in, ISS
- RIPOR2 (RHO family interacting cell polarization regulator 2): involved in, IMP PMID:17150207
- SMARCA2 (SWI/SNF related BAF chromatin remodeling complex subunit ATPase 2): involved in, NAS PMID:11175787
- SMARCA4 (SWI/SNF related BAF chromatin remodeling complex subunit ATPase 4): involved in, NAS PMID:11175787; NAS PMID:15985610
- SMARCB1 (SWI/SNF related BAF chromatin remodeling complex subunit B1): involved in, NAS PMID:11175787; NAS PMID:15985610
- SMARCC1 (SWI/SNF related BAF chromatin remodeling complex subunit C1): involved in, NAS PMID:11175787; NAS PMID:15985610
- SMARCC2 (SWI/SNF related BAF chromatin remodeling complex subunit C2): involved in, NAS PMID:11175787; NAS PMID:15985610
- SMARCD1 (SWI/SNF related BAF chromatin remodeling complex subunit D1): involved in, NAS PMID:11175787; NAS PMID:15985610
- SMARCD2 (SWI/SNF related BAF chromatin remodeling complex subunit D2): involved in, NAS PMID:11175787; NAS PMID:15985610
- SMARCD3 (SWI/SNF related BAF chromatin remodeling complex subunit D3): involved in, NAS PMID:11175787
- SMARCE1 (SWI/SNF related BAF chromatin remodeling complex subunit E1): involved in, NAS PMID:11175787; NAS PMID:15985610
- SMYD1 (SET and MYND domain containing 1): involved in, IDA PMID:19783823
- SOX4 (SRY-box transcription factor 4): involved in, IDA PMID:26291311; IEA
- XKR8 (XK related 8): involved in, IDA PMID:28881496; IEA
- ZFHX3 (zinc finger homeobox 3): involved in, IDA PMID:11312261

Genes annotated directly: involved in, ISS; IEA (4):
LRRC8A, MUSTN1, PLCB1, RANBP3L

Complexes and other annotated entities (18):
- Muscle cell-specific SWI/SNF ATP-dependent chromatin remodeling complex, ACTL6A-ARID1A-SMARCA2 variant: involved in, NAS PMID:11175787
- Muscle cell-specific SWI/SNF ATP-dependent chromatin remodeling complex, ACTL6A-ARID1A-SMARCA4 variant: involved in, NAS PMID:11175787
- Muscle cell-specific SWI/SNF ATP-dependent chromatin remodeling complex, ACTL6A-ARID1B-SMARCA2 variant: involved in, NAS PMID:11175787
- Muscle cell-specific SWI/SNF ATP-dependent chromatin remodeling complex, ACTL6A-ARID1B-SMARCA4 variant: involved in, NAS PMID:11175787
- Muscle cell-specific SWI/SNF ATP-dependent chromatin remodeling complex, ACTL6B-ARID1A-SMARCA2 variant: involved in, NAS PMID:11175787
- Muscle cell-specific SWI/SNF ATP-dependent chromatin remodeling complex, ACTL6B-ARID1A-SMARCA4 variant: involved in, NAS PMID:11175787
- Muscle cell-specific SWI/SNF ATP-dependent chromatin remodeling complex, ACTL6B-ARID1B-SMARCA2 variant: involved in, NAS PMID:11175787
- Muscle cell-specific SWI/SNF ATP-dependent chromatin remodeling complex, ACTL6B-ARID1B-SMARCA4 variant: involved in, NAS PMID:11175787
- Polybromo-associated SWI/SNF ATP-dependent chromatin remodeling complex, ACTL6A variant: involved in, NAS PMID:15985610
- Polybromo-associated SWI/SNF ATP-dependent chromatin remodeling complex, ACTL6B variant: involved in, NAS PMID:15985610
- SWI/SNF ATP-dependent chromatin remodeling complex, ACTL6A-ARID1A-SMARCA2 variant: involved in, NAS PMID:11175787
- SWI/SNF ATP-dependent chromatin remodeling complex, ACTL6A-ARID1A-SMARCA4 variant: involved in, NAS PMID:11175787
- SWI/SNF ATP-dependent chromatin remodeling complex, ACTL6A-ARID1B-SMARCA2 variant: involved in, NAS PMID:11175787
- SWI/SNF ATP-dependent chromatin remodeling complex, ACTL6A-ARID1B-SMARCA4 variant: involved in, NAS PMID:11175787
- SWI/SNF ATP-dependent chromatin remodeling complex, ACTL6B-ARID1A-SMARCA2 variant: involved in, NAS PMID:11175787
- SWI/SNF ATP-dependent chromatin remodeling complex, ACTL6B-ARID1A-SMARCA4 variant: involved in, NAS PMID:11175787
- SWI/SNF ATP-dependent chromatin remodeling complex, ACTL6B-ARID1B-SMARCA2 variant: involved in, NAS PMID:11175787
- SWI/SNF ATP-dependent chromatin remodeling complex, ACTL6B-ARID1B-SMARCA4 variant: involved in, NAS PMID:11175787

Identifier: GO:0045663
Synonyms: up regulation of myoblast differentiation; up-regulation of myoblast differentiation; upregulation of myoblast differentiation
Parent terms: is a positive regulation of cell differentiation; is a regulation of myoblast differentiation
Regulates: positively regulates myoblast differentiation
